Gene group: Ptw-pp1 phosphatase complexes (PTWP)
Species: Drosophila melanogaster
Database: FlyBase gene groups
Identifier: FBgg0002144
Child terms with annotated genes: Ptw-pp1 complex pp1alpha-96a variant (PTW-PP1ALPHA-96A) (4); Ptw-pp1 complex pp1-87b variant (PTW-PP1-87B) (4); Ptw-pp1 complex flw variant (PTW-FLW) (4); Ptw-pp1 complex pp1-13c variant (PTW-PP1-13C) (4)

Ptw-pp1 complex pp1alpha-96a variant (PTW-PP1ALPHA-96A) (4):
CG12104 PNUTS Pp1alpha-96A Wdr82

Ptw-pp1 complex pp1-87b variant (PTW-PP1-87B) (4):
CG12104, PNUTS, Pp1-87B, Wdr82

Ptw-pp1 complex flw variant (PTW-FLW) (4):
- flw (flapwing)
- Wdr82 (WD repeat domain 82)
- PNUTS (Phosphatase 1 nuclear targeting subunit)
- CG12104 (uncharacterized protein)

Ptw-pp1 complex pp1-13c variant (PTW-PP1-13C) (4):
PNUTS, Wdr82, CG12104, Pp1-13C
